Organism: Homo sapiens
Source: Enrichr library GTEx Tissues V8 2023
Set type: genes expressed above or below average in a tissue or tissue sample
Resource: https://gtexportal.org/home/

Up-regulated or higher (100):
- FUT2 (fucosyltransferase 2 (H blood group))
- GCNT3 (glucosaminyl (N-acetyl) transferase 3, mucin type)
- DEFB1 (defensin beta 1)
- MUC19 (mucin 19, oligomeric (gene/pseudogene))
- TMEM63A (transmembrane protein 63A)
- AMTN (amelotin)
- MMP7 (matrix metallopeptidase 7)
- FDCSP (follicular dendritic cell secreted protein)
- AZGP1 (alpha-2-glycoprotein 1, zinc-binding)
- BIK (BCL2 interacting killer)
- PRSS8 (serine protease 8)
- EHF (ETS homologous factor)
- SH3BP4 (SH3 domain binding protein 4)
- BACE2 (beta-secretase 2)
- MLPH (melanophilin)
- KRT7 (keratin 7)
- CES5A (carboxylesterase 5A)
- CRACR2A (calcium release activated channel regulator 2A)
- LYZ (lysozyme)
- AGFG2 (ArfGAP with FG repeats 2)
- MANSC1 (MANSC domain containing 1)
- TRPV4 (transient receptor potential cation channel subfamily V member 4)
- ZG16B (zymogen granule protein 16B)
- TMC5 (transmembrane channel like 5)
- GALNT6 (polypeptide N-acetylgalactosaminyltransferase 6)
- LPO (lactoperoxidase)
- SVOPL (SVOP like)
- GALNT4 (polypeptide N-acetylgalactosaminyltransferase 4)
- ENPP3 (ectonucleotide pyrophosphatase/phosphodiesterase 3)
- PRR4 (proline rich 4)
- MUC16 (mucin 16, cell surface associated)
- MPV17L (MPV17 mitochondrial inner membrane protein like)
- PLPP2 (phospholipid phosphatase 2)
- TCN1 (transcobalamin 1)
- WWC1 (WW and C2 domain containing 1)
- CHST9 (carbohydrate sulfotransferase 9)
- ZSWIM4 (zinc finger SWIM-type containing 4)
- PIP (prolactin induced protein)
- BPIFB2 (BPI fold containing family B member 2)
- MUC7 (mucin 7, secreted)
- RAD51B (RAD51 paralog B)
- WFDC2 (WAP four-disulfide core domain 2)
- RHCE (Rh blood group CcEe antigens)
- RNASE8 (ribonuclease A family member 8)
- KCNN4 (potassium calcium-activated channel subfamily N member 4)
- ZNF552 (zinc finger protein 552)
- SLC31A2 (solute carrier family 31 member 2)
- CRISP3 (cysteine rich secretory protein 3)
- CHPT1 (choline phosphotransferase 1)
- HTR3A (5-hydroxytryptamine receptor 3A)
- ELF5 (E74 like ETS transcription factor 5)
- SPDEF (SAM pointed domain containing ETS transcription factor)
- CCDC160 (coiled-coil domain containing 160)
- SLITRK6 (SLIT and NTRK like family member 6)
- TMEM200C (transmembrane protein 200C)
- CEP41 (centrosomal protein 41)
- ASCL3 (achaete-scute family bHLH transcription factor 3)
- PRR27 (proline rich 27)
- SLC6A14 (solute carrier family 6 member 14)
- APCDD1L (APC down-regulated 1 like)
- RHD (Rh blood group D antigen)
- ANKRD36C (ankyrin repeat domain 36C)
- STATH (statherin)
- GLYATL2 (glycine-N-acyltransferase like 2)
- GPRC6A (G protein-coupled receptor class C group 6 member A)
- GDF5 (growth differentiation factor 5)
- TNFSF15 (TNF superfamily member 15)
- CRACR2B (calcium release activated channel regulator 2B)
- STK39 (serine/threonine kinase 39)
- TNFRSF11A (TNF receptor superfamily member 11a)
- ODAM (odontogenic, ameloblast associated)
- SLFN13 (schlafen family member 13)
- SMR3A (submaxillary gland androgen regulated protein 3A)
- MUC5B (mucin 5B, oligomeric mucus/gel-forming)
- DNASE2B (deoxyribonuclease 2 beta)
- NAALADL2 (N-acetylated alpha-linked acidic dipeptidase like 2)
- PGCKA1 (PDCD10 and GCKIII kinases associated 1)
- NKX2-6 (NK2 homeobox 6)
- LTF (lactotransferrin)
- SLC37A2 (solute carrier family 37 member 2)
- CYP4X1 (cytochrome P450 family 4 subfamily X member 1)
- PANX3 (pannexin 3)
- OTX1 (orthodenticle homeobox 1)
- PIGR (polymeric immunoglobulin receptor)
- C6orf58 (chromosome 6 open reading frame 58)
- FBN3 (fibrillin 3)
- SLPI (secretory leukocyte peptidase inhibitor)
- MGAM2 (maltase-glucoamylase 2 (putative))
- PHLDA1 (pleckstrin homology like domain family A member 1)
- LRRC26 (leucine rich repeat containing 26)
- CCL28 (C-C motif chemokine ligand 28)
- CLDN10 (claudin 10)
- NXPE2 (neurexophilin and PC-esterase domain family member 2)
- ENTPD3 (ectonucleoside triphosphate diphosphohydrolase 3)
- TMED3 (transmembrane p24 trafficking protein 3)
- PROM1 (prominin 1)
- SLC28A3 (solute carrier family 28 member 3)
- FAM3D (FAM3 metabolism regulating signaling molecule D)
- PLEKHS1 (pleckstrin homology domain containing S1)
- KRT23 (keratin 23)

Set: Minor Salivary Gland Male 30-39
